Influenza viral RNA transcription and replication
Homo sapiens, Enrichr library BioPlanet 2019

Set type: genes taking part in a curated pathway
Resource: https://tripod.nih.gov/bioplanet/

Genes (125):
RPS12, GTF2F2, NCBP1, RPS29, RPS6, RPL6, POLR2H, RPS16, RPS21, RPL13, RNPS1, POLR2B, RPLP2, POLR2E, RPS15A, RPLP1, RPL30, UPF3B, RPSA, RPL3L, RPL35, RPS17, GSPT2, XK, RPL21,
RPL41, RPL17, RPL26L1, RPS15, PPP2CA, RPS24, UPF1, RPS27, RPL36A, RPL4, RPL22, RPL13A, RPL27, RPL39, RPS26, RPL7A, RPS14, IPO5, POLR2F, RPL10A, RPL15, RPLP0, RPS27A, RPS4Y1, RPS11,
POLR2I, SMG9, RPS20, RPL14, SMG8, POLR2G, PPP2R2A, RPL8, RPS8, RPS4X, RPL37, GTF2F1, RPL18, GRSF1, DNAJC3, RPL26, SMG5, RPS3A, SMG1, PABPC1, UBA52, RPS7, RPL34, RPL9, RPS2,
RPS5, RPS9, RPS19, RPS23, RPL35A, RPL5, POLR2J, RPS18, PPP2R1A, RPL19, RPS10, POLR2D, RBM8A, POLR2C, POLR2A, RPL3, UPF2, HSP90AA1, RPS13, POLR2L, RPL10, RPS28, RPL24, RPL29, SMG6,
RPL23, RPL12, FAU, RPL18A, RPL28, CASC3, RPS3, RPL11, RPL27A, RPL36, POLR2K, EIF4G1, RPL37A, ETF1, NCBP2, RPL32, RPL38, RPS25, UPF3A, MAGOH, RPL31, EIF4A3, RPL7, RPL23A, SMG7
